# positive regulation of interleukin-8 production

Organism: Rattus norvegicus
Source: Gene Ontology annotations
Aspect: biological process
Evidence codes: IDA direct assay; IEA electronic annotation; IMP mutant phenotype; ISO sequence orthology; ISS sequence or structural similarity

Any process that activates or increases the frequency, rate, or extent of interleukin-8 production.

Genes annotated directly (13):
- F3 (coagulation factor III, tissue factor): acts upstream of or within, ISO
- Fcna (ficolin A): involved in, ISS
- Hmgb1 (high mobility group box 1): involved in, IDA PMID:10952726; ISO
- Il18 (interleukin 18): involved in, IDA PMID:18547159
- Park7 (Parkinsonism associated deglycase): acts upstream of, ISS; ISO
- Pla2g1b (phospholipase A2 group IB): acts upstream of, ISO
- Ptger4 (prostaglandin E receptor 4): involved in, IMP PMID:15944932
- Rela (RELA proto-oncogene, NF-kB subunit): acts upstream of, ISO | involved in, ISO
- Tlr2 (toll-like receptor 2): acts upstream of, ISO | involved in, ISO
- Tlr3 (toll-like receptor 3): acts upstream of, ISO
- Tlr5 (toll-like receptor 5): acts upstream of, ISO
- Tlr9 (toll-like receptor 9): acts upstream of, ISO | involved in, IEA; ISO
- Tnf (tumor necrosis factor): acts upstream of or within, ISO | involved in, IEA; ISO

Genes annotated directly: involved in, ISO (24):
Adipoq Calca Camp Cd14 Cd74 Clec7a Defa5 Hspa1a Hspa1b Il17d Il1b Il6 Lamtor5 Lbp Lgals5 Mavs Nlrp10 Serpine1 Syk Tirap Tlr4 Tlr8 Wnt5a Zfp580

Genes annotated directly: involved in, IEA; ISO (16):
Afap1l2, Cd2, Elane, Fadd, Fcnb, Gdf2, Myd88, Nod1, Nod2, Prg3, Pycard, Rig1, Ripk1, Stat3, Tlr1, Tlr7

Genes annotated directly: involved in, ISS; IEA; ISO (5):
- Bcl10 (BCL10, immune signaling adaptor)
- F2rl1 (F2R like trypsin receptor 1)
- Ffar2 (free fatty acid receptor 2)
- Lep (leptin)
- Prkd2 (protein kinase D2)

Genes annotated directly: involved in, ISS; ISO (8):
Apoa2, Chi3l1, Ddit3, Duox1, F2r, Hyal2, Nos2, Rab1a

Identifier: GO:0032757
Synonyms: positive regulation of IL-8 production; up regulation of interleukin-8 production; up-regulation of interleukin-8 production; upregulation of interleukin-8 production
Parent terms: is a positive regulation of cytokine production; is a regulation of interleukin-8 production
Regulates: positively regulates interleukin-8 production
